U4atac snRNA binding
Xenopus tropicalis, Gene Ontology annotations

Binding to a U4atac small nuclear RNA (U4atac snRNA).

Identifier: GO:0030622
Parent terms: is a snRNA binding
Aspect: molecular function
Evidence codes: ISS sequence or structural similarity

Genes annotated directly (1):
- prpf31 (pre-mRNA processing factor 31): enables, ISS
